microRNA set: POU4F1
Species: Homo sapiens
Database: miEAA, miRTarBase mature

microRNAs (20):
- hsa-miR-1207-5p
- hsa-miR-1295b-3p
- hsa-miR-1910-3p
- hsa-miR-2682-5p
- hsa-miR-26b-5p
- hsa-miR-30b-5p
- hsa-miR-34b-5p
- hsa-miR-3918
- hsa-miR-449c-5p
- hsa-miR-4668-5p
- hsa-miR-4681
- hsa-miR-4763-3p
- hsa-miR-5582-3p
- hsa-miR-6132
- hsa-miR-6511a-5p
- hsa-miR-6808-5p
- hsa-miR-6836-5p
- hsa-miR-6893-5p
- hsa-miR-6895-5p
- hsa-miR-940
